Organism: Homo sapiens
Source: UniBind robust binding sites (part 8 of 8)
Method: ChIP-seq peaks with a well-placed motif match, within 1000 bases of a transcription start site; from most of the collection's experiments

Genes with a site, most supported first, continued:
H1-0, GCAT, MIR658, TMEM184B, KDELR3, DMC1, TOMM22, ENSG00000228274, JOSD1, NPTXR, APOBEC3C, ENSG00000284554, APOBEC3F, AL031590.1, LOC124905119, SACK1F, DNAJB7, EP300-AS1, ENSG00000289841, ENSG00000184068, CENPM, ENSG00000227370, ENSG00000182057, NFAM1, RRP7A,
SERHL2, ARFGAP3, TTLL1, BIK, MCAT, TTLL12, EFCAB6, EFCAB6-DT, LINC01656, PRR5-ARHGAP8, NUP50, NUP50-DT, UPK3A, Z95331.1, ATXN10, AL121672.1, MIR3619, PPARA, CERK, ENSG00000278881, TAFA5, Z97192.4, ENSG00000226954, BRD1, SELENOO,
TRABD-AS1, AL022328.1, ENSG00000273137, TUBGCP6, ENSG00000288871, MAPK12, SBF1, ADM2, RABL2B, BHLHE40, BHLHE40-AS1, ARL8B, AC026202.3, SSUH2, ENSG00000291007, CAV3, RAD18, ENSG00000214041, MTMR14, CPNE9, IL17RE, ENSG00000180385, IRAK2, TATDN2, ENSG00000289763,
ENSG00000272410, ATP2B2-IT1, HRH1, RPL13AP27, MKRN2, SNORA7A, IQSEC1, NUP210, ENSG00000223398, FBLN2, SLC6A6, AC087591.1, LINC02011, RBSN, ENSG00000289750, SH3BP5, ENSG00000249786, COLQ, AC090945.1, AC090953.2, AC090948.1, TBC1D5, LOC105376975, NR1D2, ENSG00000265028,
RARB, ENSG00000232167, ENSG00000271943, LOC101927995, KLHL25P1, GADL1, OSBPL10-AS1, OSBPL10, ZNF860, LOC124900559, GPD1L, CMTM8, AC097639.1, CMTM7, CMTM6, ENSG00000235424, CLASP2, RNU6-1301P, ENSG00000224080, AC097359.3, APRG1, ACVR2B-AS1, CSRNP1, AC092053.2, AC104850.2,
SNORA6, LOC105377043, ENSG00000252409, LOC124906232, CCDC13-AS1, CYP8B1, ENSG00000232375, ZNF445, ZKSCAN7, ZNF502, LIMD1, LRRC2-AS1, CRIPTO, MYL3, NBEAL2, MRPL57P3, SETD2, ENSG00000227398, KIF9, KLHL18, ENSG00000280173, CSPG5, DHX30, MIR1226, MIR4443,
NME6, PLXNB1, UCN2, COL7A1, SLC26A6, CELSR3, AC137630.4, KLHDC8B, AMT, RNF123, GMPPB, INKA1, TRAIP, SLC38A3, LINC03143, HYAL1, NPRL2, CYB561D2, ENSG00000272104, LOC101928965, MANF, ENSG00000288988, RBM15B, RAD54L2, GPR62,
ABHD14A-ACY1, ABHD14A, DUSP7, ENSG00000280003, NT5DC2, PRKCD, IL17RB, AC121764.1, ERC2-IT1, DNAH12, FLNB, AC137936.1, PXK, AC116036.2, RN7SL863P, PRICKLE2-AS3, PRICKLE2, ADAMTS9-AS1, ADAMTS9, ILF2P1, SLC25A26, LRIG1, AC098969.1, AC114401.1, ENSG00000244513,
ARL6IP5, MIR1284, LOC105377155, LINC00870, MTCO3P47, EBLN2, ZNF717, AC117461.1, LINC02008, CADM2, VGLL3, HTR1F, LOC105377198, EPHA3, AC110491.1, ENSG00000279658, CLDND1, CLDND1-AS1, ARHGEF28P1, AC078828.1, FILIP1L, ENSG00000184220, ADGRG7, NFKBIZ, ALCAM,
AC131237.1, LINC01990, LINC00636, ENSG00000242242, NECTIN3, ENSG00000240766, ABHD10, C3orf52, CD200, LOLI1, NEPRO-AS1, ENSG00000240751, CFAP44, ZDHHC23, AC128687.2, DRD3, AC093010.2, MIR4796, LOC124909412, ARHGAP31, ARHGAP31-AS1, CD80, NR1I2, RFKP3, GPR156,
AC126182.3, FSTL1, HGD, STXBP5L, AC072026.2, HCLS1, FAM162A, MIX23, WDR5B, WDR5B-DT, PARP14, ENSG00000250174, ENSG00000288806, ROPN1, AC022336.2, SLC12A8, SNX4, OSBPL11, SLC41A3, SLC41A3-AS1, ALDH1L1-AS1, LOC124909426, ZXDC, UROC1, CHST13,
TXNRD3, ENSG00000243016, AC133681.1, AC084035.1, MCM2, EEFSEC, LINC01565, AC108673.2, ENSG00000289351, RN7SL752P, CARMIL2P1, LOC124906340, AC097105.1, BCL2L12P1, ENSG00000251447, UBA5, ACAD11, ENSG00000201827, ENSG00000243832, AC010207.1, AMOTL2, EPHB1, RNU6-789P, AC096992.3, ENSG00000249407,
ENSG00000286396, NME9, MRAS, ESYT3, NMNAT3, PXYLP1, RNF7, ENSG00000285558, GRK7, RNU6-509P, GK5, RNU6-1294P, TRPC1, AC072028.1, PCOLCE2, HLMR1, ST13P15, DIPK2A, PLOD2, PLSCR5-AS1, PLSCR5, GYG1, AC108751.4, ENSG00000239408, WDR70P1,
TM4SF4, LINC01998, ENSG00000241143, AC018545.1, SIAH2, GPR171, AC026347.1, ENSG00000290079, GMPS, AC091607.2, PCBP2P4, RSRC1, MLF1, MLF1-DT, MFSD1, AC080013.5, KPNA4, KRT8P12, RPL23AP42, LINC01322, MECOM, GPR160, AC073288.2, LOC102724479, ENSG00000234717,
FNDC3B, ENSG00000279862, MIR7977, LOC124900562, AC007953.1, KCNMB3, ZNF639, USP13, PEX5L, AC084211.1, LAMP3, SNHG33, YEATS2, MAP6D1, ABCC5, EIF2B5, ENSG00000272721, CLCN2, EHHADH, MIR5588, IGF2BP2-AS1, IGF2BP2, NMRAL2P, DGKG, LINC02052,
AHSG, HRG, ENSG00000197099, SNORD2, AC112907.1, LINC02043, AC022498.1, GMNC, CCDC50, FGF12-AS3, MB21D2, ATP13A4, ENSG00000229155, ENSG00000232874, LINC02048, CPN2, LINC01972, LINC01968, LOC124909475, ACAP2, RNU6ATAC24P, ENSG00000282206, ENSG00000289929, AC124944.3, ENSG00000260261,
ENSG00000290762, RNU7-18P, ZDHHC19, TM4SF19, ENSG00000273331, ZDHHC1P1, UBXN7, ENSG00000225770, ENSG00000232065, PIGX, CEP19, NCBP2-AS1, MELTF, MIR4797, DLG1-AS1, ENSG00000289828, BDH1, LRCH3, ENSG00000226435, ENSG00000291192, ZNF718, ABCA11P, PIGG, PCGF3-AS1, TMEM175,
GAK, SLC26A1, AC019103.1, ENSG00000215367, ENSG00000273179, AC078852.2, RNF4, FAM193A, SLC75A1, RGS12, RPL7AP29, ENSG00000249522, STK32B, MRFAP1, MRFAP1L2, LINC02482, LINC02481, MRFAP1L1, KIAA0232, CPZ, LOC105369250, FAM86MP, SLC2A9, ENSG00000249780, KLF17P2,
BST1, TAPT1-AS1, LDB2, ENSG00000283219, ENSG00000250039, ZCCHC4, STIM2-AS1, ENSG00000288940, ENSG00000286596, KLB, TEC, LOC124900185, ENSG00000287534, TMEM165, SRD5A3-AS1, CRACD, ENSG00000283156, ENSG00000290817, SPMAP2L, REST, IGFBP7, AC111197.1, EPHA5, EPHA5-AS1, LOC105377261,
LOC100419046, UGT2B10, ENSG00000248547, UGT2A3, ENSG00000251685, UGT2B7, LOC642474, UGT2B11-AS1, UGT2B11, ENSG00000249763, ENSG00000215110, UGT2B4, SULT1E1, ODAM, DCK, ALB, AFM, RASSF6, CXCL3, EREG, ENSG00000250356, PARM1-AS1, ENSG00000250315, CDKL2, PPEF2,
SDAD1, FAM47E-STBD1, MIR4450, AC107072.1, ENSG00000234036, FRAS1, PAQR3, ANTXR2, ENSG00000284516, ABRAXAS1, ENSG00000251411, ENSG00000284968, KLHL8, RN7SL681P, ENSG00000249262, ENSG00000289034, GPRIN3, LOC105377329, CCSER1, ENSG00000248750, STPG2, ENSG00000251437, ADH4, ADH6, ADH1B,
ADH1C, ENSG00000248676, LAMTOR3, DNAJB14, AC097459.1, AF213884.3, LRRC37A15P, KRT8P46, MANBA, SLC9B2, ENSG00000248778, GIMD1, COL25A1, COL25A1-DT, CASP6, CFI, ENSG00000285330, TIFA, ARSJ, ENSG00000291203, ENSG00000250344, BBS7, BBS7-DT, IL21-AS1, LOC124900774,
ENSG00000251526, LINC01091, PPIAP76, LINC03140, SCLT1, LINC02465, AC096711.2, LINC00613, LINC02172, SLC7A11, RNU6-506P, NDUFC1, NAA15, AC112236.2, ENSG00000178458, ENSG00000290022, CLGN, NOAZFP, INPP4B, SMAD1, ENSG00000151611, LSM6, SLC10A7, ENSG00000288998, EDNRA,
MIR4799, SNORD73B, AC093599.1, ENSG00000288637, TMEM131L, AC106865.2, DCHS2, ENSG00000250609, PLRG1, FGA, FGG, ENSG00000250910, MAP9, CTSO, GRIA2, ENSG00000287226, TMEM144, PPID, ENSG00000289999, PSME2P3, NAF1, NPY1R, MIR578, RNY4P17, ENSG00000229204,
LINC02504, AC012055.1, SPATA4, ENSG00000289520, HAFML, DCTD, AC019193.3, AC019193.2, CDKN2AIP, ENSG00000213434, ING2, ING2-DT, STOX2, ENSG00000254233, SLED1, SLC25A4, LRP2BP, ANKRD37, UFSP2, CFAP96, CCDC110, F11, ENSG00000249539, LINC02514, ENSG00000249378,
ENSG00000289879, ENSG00000250666, TPPP, ENSG00000289088, ZDHHC11, BRD9, TRIP13, TERLR1, ENSG00000279908, ENSG00000188002, SDHAP3, IRX2, ENSG00000186493, MED10, ENSG00000287031, TENT4A, ENSG00000239112, ANKRD33B, ENSG00000251196, ENSG00000248457, FBXL7, MARCHF11, AC022113.1, MYO10, RPL36AP21,
AC113370.1, PURPL, PDZD2, MIR4279, RNU6-1079P, MTMR12, SUB1, NPR3, RNU6-923P, LOC124900957, ENSG00000290548, AC025754.1, DNAJC21, PRLR, NIPBL, NIPBL-DT, OFD1P17, GDNF, AC008869.1, ENSG00000251518, ENSG00000248461, AIG1P1, RICTOR, ENSG00000289196, ENSG00000248651,
AC034222.2, RIMOC1, ENSG00000270513, AC025171.5, TMEM267, AC114956.3, EEF1A1P19, NNT, ENSG00000248092, AC008808.2, FST, SNX18, MIR449C, RNU6ATAC2P, ENSG00000248727, AC008937.1, MIER3, LOC101928505, PART1, ENSG00000273701, ENSG00000275634, ENSG00000276233, DEPDC1B, ENSG00000287434, ELOVL7,
GNL3LP1, ERCC8, NDUFAF2, ENSG00000251682, DIMT1, ENSG00000269961, LOC105379003, ENSG00000249238, ENSG00000253801, LINC02219, CCDC125, MARVELD2, GTF2H2C, LOC100422013, RN7SL153P, TMEM171, FOXD1, BTF3, ENSG00000272525, LINC01331, HEXB, FAM169A, ENSG00000289639, IQGAP2, F2R,
ENSG00000225407, F2RL1, ENSG00000289924, AGGF1, ENSG00000285000, DMGDH, BHMT2, BHMT, THBS4-AS1, ENSG00000251675, AC008434.1, SKP1P5, ENSG00000249772, AC008885.2, VCAN, VCAN-AS1, MIR9-2, POLR3G, MBLAC2, ARRDC3-AS1, AC008592.2, MIR583HG, MTCYBP40, ENSG00000248202, RNU1-140P,
FER, EPB41L4A, YTHDC2, TRIM36, CCDC112, FEM1C, COMMD10, ENSG00000271918, SEMA6A-AS1, SEMA6A-AS2, LOC124900192, ENSG00000250678, TUBAP15, ZNF474, ENSG00000247311, ENSG00000249400, ENSG00000279772, LOC107986448, LOC105379158, ENSG00000249904, PRRC1, ENSG00000248799, SLC12A2-DT, ADAMTS19, HINT1,
SLC22A5, MIR3936HG, IRF1, SEPTIN8, SOWAHA, RNA5SP192, ATP6V0E1P1, ENSG00000250244, MIR1289-2, TCF7, SAR1B, CAMLG, C5orf24, PITX1, AC008406.3, PITX1-AS1, ENSG00000164616, VTRNA2-1, Vault-3, SMAD5, ENSG00000275646, ENSG00000274934, ENSG00000277524, SPOCK1, RNU6-1148P,
WNT8A, NME5, KDM3B, CTNNA1-AS1, ENSG00000249689, ENSG00000286403, PSD2-AS1, CYSTM1, ENSG00000283155, VTRNA1-3, PCDHB2, PCDHGA12, ENSG00000228737, HDAC3, ARAP3, NDFIP1, MIR5197, HMHB1, SH3RF2, GRXCR2, PPP2R2B, AC010251.1, STK32A, ENSG00000250343, JAKMIP2-AS1,
AC116312.1, SH3TC2, MIR584, SH3TC2-DT, ABLIM3, ENSG00000249669, ENSG00000275871, MIR143, LOC124901221, AC022100.1, SYNPO-AS2, GPX3, CCDC69, RN7SKP232, AC026688.2, RPL21P57, MRPL22, TIMD4, LSM11, AC091979.1, UBLCP1, ENSG00000288764, IL12B, ENSG00000249738, ENSG00000223908,
CCNJL, ZBED8, PTTG1, MIR3142HG, GABRG2, MAT2B, LSM1P2, RANBP17, UBTD2, LINC01944, LINC01484, THOC3, CLTB, CDHR2, GPRIN1, TSPAN17, NSD1, PRR7, ENSG00000246334, PHYKPL, CLK4, ZFP2, ENSG00000290043, ENSG00000250999, CBY3,
LTC4S, MGAT4B, MRNIP, MRNIP-DT, RNF130, ENSG00000278965, MAPK9, CNOT6, SCGB3A1, ENSG00000248717, BTNL8, FOXO1B, SNORD96A, ENSG00000285578, ENSG00000289842, FOXQ1, ENSG00000232999, LINC02525, SLC22A23, FAM50B, CDYL, SNAPC5P1, LY86-AS1, AL031123.2, LOC105374901,
DSP, DSP-AS1, BMP6, TXNDC5, EEF1E1, LOC105374910, ENSG00000265818, ENSG00000285216, GCNT2, ELOVL2, ELOVL2-AS1, AL445430.2, ENSG00000233656, TMEM170B, LOC124900221, LOC101928253, LINC02530, AL008729.2, ENSG00000145979, ENSG00000289257, ENSG00000286316, RNF182, JARID2-AS1, 5S_rRNA, GMPR,
ATXN1, ENSG00000229931, NHLRC1, DEK, MBOAT1, ENSG00000227803, ENSG00000287404, SOX4, LOC105374971, NRSN1, SCGN, ENSG00000290217, SLC17A1, LINC02980, H3C3, H1-4, ENSG00000216331, H2AC7, H2BC7, ENSG00000282988, H3C6, H2AC9P, H1-3, BTN2A2, BTN3A3,
ENSG00000290055, ZNF322, GUSBP2, ENSG00000287966, ENSG00000290009, POM121L2, LINC01012, GPR89P, H2BC13, H2AC13, H2AC14, H4C11, H4C12, H2BC16P, H1-5, H4C13, ZSCAN16, ENSG00000176933, ENSG00000286819, Z98745.2, RPSAP2, ENSG00000204709, RPS17P1, HLA-H, ENSG00000230521,
MCCD1P1, ENSG00000227262, TRIM15, NRM, CCHCR1, HLA-C, ENSG00000288813, ENSG00000271581, MICB-DT, MCCD1, AIF1, LY6G6C, ENSG00000235663, LSM2, SNORD52, SLC44A4, EHMT2-AS1, ATF6B, PRRT1, ENSG00000285085, ENSG00000225914, HLA-DRB5, HLA-DQB1, HLA-DMB, HLA-DPB1,
SYNGAP1, BAK1, UQCC2, MIR7111, LHFPL5, MAPK13, STK38, MIR3925, RAB44, RNF8, CMTR1, MDGA1, GLP1R, KIF6, DAAM2-AS1, MOCS1, TUBBP9, TDRG1, LINC00951, RNU6-250P, TREML1, ENSG00000290034, TREML3P, TREM1, MDFI,
TRERF1, ENSG00000231113, GNMT, CRIP3, TJAP1, LRRC73, LOC105375070, AL157371.1, LINC02537, AL109615.4, RN7SL811P, SLC35B2, NFKBIE, ENSG00000237530, ENSG00000271857, CYP39A1, SLC25A27, MEP1A, ADGRF1, ADGRF4, PTCHD4, AL353138.1, IL17F, ENSG00000218363, TRAM2,
TRAM2-AS1, ENSG00000216775, GSTA2, LOC128092246, CILK1, FBXO9, LOC128031835, ELOVL5, AL034374.1, KILH, KLHL31, ENSG00000146147, ENSG00000220635, ENSG00000218617, ENSG00000289911, ENSG00000220483, ENSG00000219881, SDHAF4, ENSG00000290002, CGAS, LOC105377858, COL12A1, SENP6, PHIP, AL356776.2,
ELOVL4, LOC124901351, LOC124900219, ENSG00000219702, LINC02542, UBE3D, KRT18P64, LINC02535, SLC35A1, PM20D2, PM20D2-AS1, ENSG00000237027, UFL1, ENSG00000233797, NDUFAF4, USP45, ENSG00000228082, ASCC3, ENSG00000260000, LOC105377918, LIN28B, LIN28B-AS1, ENSG00000290011, RNU6-1106P, CRYBG1,
AL356859.1, RNA5SP211, LINC02532, BEND3, ENSG00000234206, ENSG00000289433, RPL23AP50, NR2E1, SNX3, ENSG00000286562, FOXO3, ARMC2, RNY3P11, MICAL1, FYN-DT, LINC02527, RPSAP45, ENSG00000219758, ENSG00000289198, MARCKS, MROCKI, FRK, CALHM6, ENSG00000234117, KPNA5,
ROS1, MAN1A1, AL078600.1, TBC1D32, RPS15AP21, ENSG00000290064, HSF2, RNF217, HDDC2, HEY2, HEY2-AS1, CENPW, RSPO3, KIAA0408, AL034349.1, AL583803.1, SMLR1, RNU4-18P, CCN2, ENSG00000280155, MOXD1, STX7, VNN3P, RBM11P1, AL024497.1,
ENSG00000223586, SLC2A12, RNA5SP218, ENSG00000220378, ENSG00000213118, RPL35AP3, AL135902.2, ENSG00000230533, ENSG00000226004, ENSG00000229922, PERP, ARFGEF3, ENSG00000215878, NHSL1, LOC124900217, REPS1, HECA, TXLNB, LOC102723690, ENSG00000234147, ENSG00000237494, ENSG00000232618, ENSG00000229017, ENSG00000288836, ADGB,
AL138916.2, SASH1, LATS1, LOC645967, RAET1G, RAET1K, ULBP3, ENSG00000219622, RNU6-302P, RNU6-813P, AL078582.1, SYNE1, TIAM2, AL355297.2, MIR4466, SNX9, SRP72P2, LOC124901447, RN7SL173P, AL627422.2, OSTCP1, ENSG00000213076, RSPH3, TAGAP-AS1, FNDC1,
FNDC1-AS1, RNU4ATAC18P, AIRN, AL109933.1, LOC112267969, ENSG00000270419, PRR18, LOC107986669, SFT2D1, LOC100289495, ENSG00000261420, RPS6KA2, MIR3939, CEP43, Z94721.1, ENSG00000272980, Z94721.3, AL353747.2, UNC93A, ENSG00000289838, ENSG00000235994, WDR27, C6orf120, ENSG00000285733, PHF10,
AL354892.1, AL354892.2, FAM20C, AC093627.3, ENSG00000249852, LOC105375118, PRKAR1B-AS1, PRKAR1B, SUN1, ADAP1, CYP2W1, CHLSN, ZFAND2A, ZFAND2A-DT, MICALL2, AC102953.2, NUDT1, MRM2, ENSG00000286192, CHST12, MIR4648, BRAT1, RN7SKP130, CYP3A54P, AC092428.1,
WIPI2, AC004895.1, RAC1, LOC124901582, ZNF853, ENSG00000244167, ENSG00000236712, MIOS, ENSG00000272894, GLCCI1, ENSG00000229970, ENSG00000244239, ENSG00000236414, ENSG00000230879, EEF1A1P26, ENSG00000286376, LOC101927609, ENSG00000283321, SNX13, ENSG00000279048, ITGB8, CDCA7L, SNHG26, SNORD65C, IGF2BP3,
RPS2P32, CCDC126, AC003093.1, SPMIP4, ENSG00000239622, LOC100506236, ENSG00000290106, MIR148A, AC010719.1, ENSG00000274864, ENSG00000253552, HOXA5, HOXA-AS3, HOXA9, HOXA10-AS, MIR196B, HOXA10, HOXA10-HOXA9, HOXA11, ENSG00000273961, ENSG00000276496, ENSG00000278334, EVX1, EVX1-AS, ENSG00000286478,
CPVL, CHN2, AC004593.2, ENSG00000227014, PLEKHA8, MTURN, LOC105375216, AC006027.1, NOD1, INMT, INMT-MINDY4, MINDY4, AQP1, NEUROD6, NT5C3A, AC007652.2, HERPUD2, HERPUD2-AS1, ANLN, ENSG00000231916, TRGV3, POU6F2-AS1, RALA, AC004837.4, ENSG00000237251,
ENSG00000289269, C7orf25, COA1, BLVRA, DBNL, ENSG00000288746, YKT6, SNORA9, SNORA5B, ENSG00000290107, IGFBP1, ENSG00000224547, ENSG00000286995, ZPBP, ENSG00000287521, FIGNL1, ENSG00000290114, GRB10, ENSG00000288798, EGFR, ZNF713, ENSG00000249773, NIPSNAP2, ENSG00000276650, ENSG00000286456,
AC073349.4, ZNF273, AC073210.3, ENSG00000282381, ENSG00000272693, GTF2IP5, ENSG00000177418, RPL31P38, TMEM248, STAG3L4, LOC105375344, CT66, TRIM74, NSUN5, TRIM50, TBL2, VPS37D, STX1A, CLDN4, METTL27, ENSG00000277072, ENSG00000289346, ENSG00000290833, RHBDD2, SSC4D,
ENSG00000186704, AC114737.1, ENSG00000251276, ENSG00000229436, SEMA3C, CACNA2D1, PCLO, ABCB4, RUNDC3B, AC003991.1, STEAP2-AS1, AC002064.2, CLDN12, ENSG00000273299, TVP23CP1, AC002458.1, CHCHD4P1, CDK6-AS1, ENSG00000237729, TFPI2, ENSG00000234695, ENSG00000278388, ASB4, SEM1, DLX6,
SDHAF3, CCZ1P1, ENSG00000284707, BHLHA15, BAIAP2L1, ARPC1A, ENSG00000284292, LOC105375421, ENSG00000228335, ZNF789, CYP3A5, CYP3A51P, CYP3A43, GJC3, AC004522.3, LOC105375423, COPS6, MCM7, AC073842.1, GAL3ST4, STAG3, GPC2, PVRIG, CASTOR3P, ENSG00000184414,
ENSG00000289886, FBXO24, ACTL6B, GIGYF1, VGF, MOGAT3, RPSAP46, AZGP1P2, MYL10, ENSG00000252824, ORAI2, AC073517.1, DNAJC2, ENSG00000235354, SLC26A5, ORC5, RPL36P12, ENSG00000242154, RINT1, SYPL1, LARP1BP2, AC005050.3, PRKAR2B, SLC26A4, ENSG00000233705,
NRCAM, ENSG00000226965, IMMP2L, ENSG00000287011, DOCK4, ZNF277, ENSG00000180019, SAMTOR, FOXP2, TES, ENSG00000279086, ENSG00000231210, CAPZA2, ENSG00000276100, WNT2, CTTNBP2, LINC02476, ENSG00000213310, ENSG00000227573, NDUFA5, AC002057.2, ENSG00000280347, ZNF800, ENSG00000240579, ENSG00000242588,
ENSG00000273270, RNU6-177P, CALU, ATP6V1F, FLNC-AS1, IRF5, TSPAN33, SMO, STRIP2, ENSG00000290319, CPA4, ENSG00000223436, EXOC4, AKR1B10, CALD1, AC083870.1, STRA8, DGKI, ENSG00000289438, CREB3L2-AS1, ENSG00000234658, TBXAS1, HIPK2, RNU1-58P, RN7SL771P,
DENND11, TRBV5-4, TRBV24-1, TRBV25-1, TMEM139, ZYX, EPHA1, LOC154761, OR2F1, TPK1, EZH2, RN7SL569P, ZNF282, ZNF212, AC073314.1, ENSG00000288997, ZNF767P, KRABD3, ATP6V0E2, ACTR3C, LRRC61, ENSG00000188707, ZNF775-AS1, GIMAP4, GIMAP6,
GIMAP2, KCNH2, NOS3, AC010973.1, LOC128092247, FASTK, TMUB1, AGAP3, GBX1, ASB10, CHPF2, ENSG00000272661, NUB1, ENSG00000290095, ENSG00000239911, ACTR3B, ENSG00000289146, AC099552.5, ENSG00000278998, INSIG1, INSIG1-DT, LOC389602, ENSG00000233038, ENSG00000225365, LINC01022,
ZNF596, ENSG00000223508, AC004908.2, FBXO25, AF067845.5, CLN8, KBTBD11-OT1, KBTBD11-AS1, AC019257.2, ENSG00000289473, FAM86B3P, ENSG00000291048, PRAG1, LINC02950, TNKS, PRSS51, MIR1322, MTMR9, AF131216.4, LOC105379242, NEIL2, LOC729732, ENSG00000284613, LINC00681, TRMT9B,
ENSG00000253257, C8orf48, PPM1AP1, MSR1, ENSG00000277466, ENSG00000278886, LOC124900256, PSD3, CSGALNACT1-AS1, LOC105379311, RPL30P9, ATP6V1B2, FHIP2B, NUDT18, ENSG00000285881, SORBS3, C8orf58, AC105046.1, LOC105379321, AC105046.2, CHILL1, TNFRSF10A, TNFRSF10A-DT, SLC25A37, ADAM28,
AC107373.3, DOCK5, ENSG00000287185, PPP2R2A, AC090150.2, CCDC25, ESCO2, RNU6-1276P, PBK, LOC100130612, ENSG00000253290, LOC105379342, ENSG00000253615, FBXO16, FZD3, ENSG00000254034, LOC107986935, AC090820.2, POFUT3, RN7SL621P, LOC124906685, AC091182.2, AC137579.2, GOT1L1, EIF4EBP1,
AP006545.2, NSD3, AC087623.2, FGFR1, AC087518.1, SFRP1, GOLGA7, NKX6-3, ENSG00000289921, ANK1, ENSG00000289603, AP3M2, AC103724.3, IKBKB, IKBKB-DT, POLB, RNF170, HOOK3, MIR4469, POMK, HGSNAT, ASNSP1, ENSG00000215177, ENSG00000254065, CEBPD,
UBE2V2, SNAI2, ENSG00000288761, AC064807.2, AC131902.1, AC022034.3, ENSG00000274310, ENSG00000253821, AC104350.1, CA8, AC068389.2, CHD7, AC022182.1, AC091173.1, TTPA, ENSG00000253555, MIR124-2, ARMC1, DNAJC5B, CRH, ENSG00000285655, ADHFE1, ENSG00000285791, AC009879.4, MYBL1,
LOC100288001, PPP1R42, C8orf34, C8orf34-AS1, ENSG00000247570, TRAM1, MSC, AC111149.1, UBE2W, ENSG00000258677, ENSG00000286113, TMEM70, GDAP1, AC103952.1, ENSG00000270866, LINC01109, ZFHX4-AS1, PKIA-AS1, IL7, ENSG00000285744, ENSG00000261618, LINC01607, LOC101927040, LOC124901966, TPD52,
RN7SL41P, MIR5708, RNU6-1213P, RPSAP47, AC012533.1, LOC105375924, IMPA1, CHMP4C, AC011773.1, CA13, ENSG00000258256, CA3, OSGIN2, CALB1, RNA5SP273, ENSG00000254182, AC087439.2, RUNX1T1, CIBAR1, CIBAR1-DT, MIR378D2HG, MIR378D2, PDP1, ENSG00000275386, GEM,
DPY19L4, ENSG00000254079, SDC2, CPQ, LAPTM4B, AC016877.3, AC018442.2, MIR4471, LOC124901990, ENSG00000253666, AP000424.2, ANKRD46, ZNF706, RNU6-1224P, FZD6, LOC105369147, CTHRC1, RIMS2, DCSTAMP, LINC03084, ENSG00000251003, TMEM74, AC021237.1, EXT1, ENSG00000225885,
ENSG00000281641, MAL2, DSCC1, ENSG00000244642, DEPTOR, ENSG00000245330, SNTB1, ENSG00000272502, ENSG00000239872, RNU6-628P, FAM91A1, LOC101927588, LINC00964, SQLE-DT, LINC02964, MIR1207, AC100822.1, TMEM71, MIR30D, LINC02055, LOC105375781, CHRAC1, PTK2, PTP4A3, ASTILCS,
LY6K, LYNX1-SLURP2, ZFP41, ENSG00000264668, MROH6, EEF1D, TIGD5, ENSG00000254812, ENSG00000181135, SACK1H, MIR4664, IQANK1, SCRIB, EPPK1, GRINA, OPLAH, WDR97, HGH1, MROH1, HSF1, BOP1, SCRT1, ADCK5, CPSF1, AC233992.3,
ZFTRAF1, AC084125.1, TMEM276-ZFTRAF1, ZNF250, ENSG00000255530, C8orf33, ENSG00000231808, AL161725.2, DMRT2, ENSG00000224092, VLDLR, VLDLR-AS1, PLPP6, MIR101-2, CD274, AL354707.1, PRELID3BP11, AL161449.2, ENSG00000289185, ENSG00000215237, ENSG00000291185, SNAPC3, RNU6-264P, SNORA30B, HACD4,
ENSG00000235108, IFNWP19, CDKN2B-AS1, AL449423.1, LINC01239, ENSG00000284418, LOC105375992, AL451137.2, RIGI, RPS11P4, B4GALT1-AS1, SPINK4, TRBV20OR9-2, PRSS3, RNU4ATAC11P, SNORD121B, MYORG, CNTFR-AS1, DCTN3, ENSG00000287287, TESK1, ENSG00000288586, LOC101926948, ARHGEF39, CA9,
NPR2, HRCT1, AL135841.1, RECK, GLIPR2, RNF38, MELK, ENSG00000236156, POLR1E, FRMPD1, DCAF10, ENSG00000255872, ENSG00000176007, ENSG00000243085, ENSG00000229273, GLIDR, BX255923.1, PGM5P2, LOC107984035, RNU6-599P, RNA5SP283, AL512625.3, ENSG00000186466, ENSG00000288690, PIP5K1B,
APBA1, AL162412.1, RN7SL570P, MAMDC2-AS1, SMC5, ENSG00000268364, TRPM3, LINC01504, LOC101927234, LINC01474, ALDH1A1, PCA3, CEP78, ENSG00000289440, PSAT1, ENSG00000186940, TLE1, TLE1-DT, FRMD3, GKAP1, LOC124900638, AGTPBP1, C9orf153, ENSG00000279154, SPIN1,
LOC124902204, LINC02843, AL390791.1, SHC3, MIR3153, BX470209.2, MIR4290, ENSG00000278382, ENSG00000229694, LOC105379829, ENSG00000225511, ENSG00000290644, ASPN, FGD3, SUSD3, ENSG00000289031, MIRLET7A1HG, MIRLET7F1, MIRLET7A1, SLC71A2, ENSG00000286850, AL807757.2, MIR6081, AL354861.3, SLC35D2-HSD17B3,
SLC35D2, ZNF367, AL589843.1, ZNF510, SLC71A3P, AL590705.1, ENSG00000254483, SUGT1P4-STRA6LP, MIR6854, ENSG00000224001, ANKS6, ENSG00000277465, NR4A3, TEX10, PLPPR1, ENSG00000230328, TMEM38B, ENSG00000234323, ZNF462, KLF4, EPB41L4B, SVEP1, ZNF483, SUSD1, ENSG00000225513,
ZNF883, ENSG00000291094, ZFP37, FAM225B, FAM225A, RNF183, WDR31, ENSG00000227482, AMBP, COL27A1, TNFSF15, ASTN2-AS1, LOC105376244, ENSG00000225960, MEGF9, FBXW2, B3GALT9, TRAF1, C5, AL359636.1, AL359636.2, KRT18P67, STRBP, MIR601, DENND1A,
NR5A1, ENSG00000289285, GOLGA1, ENSG00000232630, MAPKAP1, AL356309.1, CDK9, MIR3960, MIR2861, AK1, ST6GALNAC4, PIP5KL1, AL360268.2, BBLN, CIZ1, MIR3154, TMSB4XP4, PKN3, ZER1, SPOUT1, LRRC8A, KYAT1, DOLPP1, AL592211.2, AL353803.4,
LOC124900275, ASB6, PTGES, UBE2V1P4, ENSG00000288956, ENSG00000288924, FNBP1, RN7SL665P, ASS1, POMT1, AL445645.1, AK8, SPACA9, CEL, SURF6, ADAMTS13, CACFD1, SLC2A6, ADAMTSL2, SARDH, VAV2, COL5A1, LINC02907, AL353615.1, PPP1R26,
LHX3, GPSM1, PMPCA, ENTR1, MIR4673, AL592301.1, MIR126, SNHG7, TMEM141, ENSG00000272896, ENSG00000273066, FBXW5, C8G, ENSG00000148362, NPDC1, SAPCD2, UAP1L1, MAN1B1, MAN1B1-DT, TPRN, RNF229, RNF208, CYSRT1, SLC34A3, BX255925.4,
ENTPD8, ARRDC1, ENSG00000283411, ARSL, PRKX, LINC03070, AC003685.1, ENSG00000282306, ENSG00000282501, ENSG00000281941, ENSG00000281955, ENSG00000291314, LOC105373133, ACE2, ACE2-DT, ZRSR2, AP1S2, RNU5F-7P, ENSG00000226536, ENSG00000223498, PDHA1, ZFX, ZFX-AS1, MAGEB6B, BCOR,
MPC1L, AC092473.2, ENSG00000217624, KDM6A, AC234772.2, ENSG00000231566, ENSG00000226048, RP2, USP11, ZNF41, ENSG00000196741, ENSG00000235636, ELK1, ZNF182, SPACA5, EBP, ENSG00000286268, TBC1D25, ENSG00000220125, SUV39H1, AC231533.1, GLOD5, PCSK1N, PIM2, TFE3,
PRAF2, MAGIX, ENSG00000286181, USP27X-DT, USP27X, AL158055.1, AC233976.1, GSPT2, XAGE2, XAGE3, AL591212.1, ENSG00000227329, FAM120C, GNL3L, SNORA11G, MAGEH1, MIR4536-1, MTMR8, MSN, MIR223HG, EDA, MIR676, AWAT1, KIF4A, PDZD11,
TEX11, SNX12, GJB1, ENSG00000224208, INGX, NHSL2, CITED1, CHIC1, MAP2K4P1, RN7SL648P, ENSG00000273974, ENSG00000275254, RLIM, ATRX, AL022151.1, RN7SKP194, ENSG00000252296, TSPAN6, NOX1, ARMCX1, ARMCX2, ARMCX5, GPRASP1, GPRASP2, ENSG00000223546,
LL0XNC01-250H12.3, SERPINA7, RNF128, PRPS1, ENSG00000225728, PSMD10, ATG4A, ENSG00000289870, TMEM164, WDR44, RNY3P16, SLC25A5-AS1, SEPTIN6, ENSG00000279601, SNORA69, TMEM255A, TENM1, ENSG00000232599, ENSG00000235189, BCORL1, ZNF280C, GPR119, RBMX2, MBNL3, ENSG00000227008,
GPC3, PHF6, HPRT1, RPL36AP54, MOSPD1, AL136169.1, HTATSF1, AL031073.2, FMR1, FMR1-AS1, ENSG00000274086, MTMR1, GABRE, RNU6-764P, LOC105373373, ENSG00000063587, ENSG00000260081, CCNQ, DUSP9, ABCD1, IDH3G, SSR4, L1CAM, ARHGAP4, MIR3202-1,
MIR3202-2, IRAK1, MIR718, MECP2, FLNA, DNASE1L1, TAFAZZIN, ATP6AP1, ATP6AP1-DT, FAM3A, DKC1, CMC4, BRCC3, MTCP1, VBP1, CLIC2, TRPC6P1, AC006040.1, AC010737.1, ENSG00000289826, ENSG00000231988, GYG2P1, ENSG00000114374, UTY

Transcription factor: PPARG (peroxisome proliferator activated receptor gamma)
